Gene list: GOBP_SPERMINE_METABOLIC_PROCESS
Species: Homo sapiens
Database: MSigDB 2026.2.Hs, GO biological process
Description: spermine metabolic process
Exact source: GO:0008215

Members (6):
- ODC1 (ornithine decarboxylase 1)
- SMOX (spermine oxidase)
- SMS (spermine synthase)
- AMD1 (adenosylmethionine decarboxylase 1)
- SRM (spermidine synthase)
- PAOX (polyamine oxidase)
